negative regulation of GDF15-GFRAL signaling pathway
Sus scrofa, Gene Ontology annotations

Any process that stops, prevents or reduces the frequency, rate or extent of GDF15-GFRAL signaling pathway.

Identifier: GO:0160145
Parent terms: is a negative regulation of signal transduction; is a regulation of cellular response to stress
Regulates: negatively regulates GDF15-GFRAL signaling pathway
Aspect: biological process
Evidence codes: IEA electronic annotation

Genes annotated directly (1):
- MMP14 (matrix metallopeptidase 14): involved in, IEA
